Elf5 (E74-like factor 5) (part 3 of 3)
Mus musculus, TFLink, small- and large-scale evidence

Targets, continued:
Rab9, Rabac1, Rabep1, Rabep2, Rabepk, Rabgap1, Rabgap1l, Rabgef1, Rabggta, Rabggtb, Rabif, Rabl2, Rabl3, Rabl6, Rac1, Rac2, Rac3, Rack1, Rad1, Rad17, Rad18, Rad21, Rad23a, Rad23b, Rad50,
Rad51, Rad51ap1, Rad51b, Rad51c, Rad51d, Rad52, Rad54b, Rad54l, Rad54l2, Rad9a, Rad9b, Rae1, Raet1e, Rai1, Rai14, Rala, Ralb, Ralbp1, Ralgapb, Ralgds, Raly, Ramac, Ramacl, Ramp1, Ran,
Ranbp1, Ranbp10, Ranbp17, Ranbp2, Ranbp3, Ranbp6, Ranbp9, Rangap1, Rap1a, Rap1b, Rap1gap, Rap1gds1, Rap2a, Rap2c, Rapgef1, Rapgef2, Rapgef3, Rapgef4, Rapgef6, Rapgefl1, Raph1, Rara, Rarg, Rars1, Rars2,
Rasa1, Rasa2, Rasa3, Rasa4, Rasal1, Rasal2, Rasal3, Rasd1, Rasef, Rasgrp1, Rasgrp2, Rasgrp3, Rasl11a, Rasl11b, Rassf1, Rassf10, Rassf3, Rassf4, Rassf5, Rassf6, Rassf7, Rassf8, Rassf9, Raver1, Rb1,
Rb1cc1, Rbak, Rbbp4, Rbbp5, Rbbp6, Rbbp7, Rbbp8, Rbbp8nl, Rbck1, Rbfa, Rbfox2, Rbfox3, Rbis, Rbks, Rbl1, Rbl2, Rbm10, Rbm11, Rbm12, Rbm12b1, Rbm12b2, Rbm14, Rbm15, Rbm15b, Rbm17,
Rbm18, Rbm19, Rbm20, Rbm22, Rbm25, Rbm26, Rbm27, Rbm33, Rbm34, Rbm39, Rbm4, Rbm41, Rbm42, Rbm43, Rbm45, Rbm47, Rbm48, Rbm4b, Rbm5, Rbm6, Rbm7, Rbm8a, Rbms1, Rbms2, Rbms3,
Rbmx, Rbmxl1, Rbpj, Rbpms, Rbsn, Rbx1, Rc3h1, Rc3h2, Rcan1, Rcbtb1, Rcbtb2, Rcc1, Rcc1l, Rcc2, Rccd1, Rce1, Rchy1, Rcn1, Rcor1, Rcor2, Rcor3, Rd3, Rdh10, Rdh11, Rdh12,
Rdh13, Rdh14, Rdh16, Rdh5, Rdm1, Rdx, Rec114, Recql, Recql4, Recql5, Reep3, Reep5, Reg3d, Rela, Relb, Relch, Rell1, Rell2, Relt, Rem2, Repin1, Reps1, Rer1, Rere, Resf1,
Rest, Retreg1, Retreg2, Retreg3, Retsat, Rev1, Rev3l, Rexo1, Rexo2, Rexo4, Rexo5, Rfc1, Rfc2, Rfc3, Rfc4, Rfc5, Rfesd, Rffl, Rfk, Rflnb, Rfng, Rft1, Rftn2, Rfwd3, Rfx1,
Rfx2, Rfx3, Rfx5, Rfx7, Rfxank, Rfxap, Rgl1, Rgl2, Rgl3, Rgmb, Rgp1, Rgr, Rgs10, Rgs12, Rgs14, Rgs16, Rgs19, Rgs2, Rgs20, Rgs3, Rgs6, Rgs7bp, Rgs8, Rgs9, Rgs9bp,
Rhbdd1, Rhbdd3, Rhbdf2, Rhbdl2, Rheb, Rhebl1, Rhno1, Rhoa, Rhobtb1, Rhobtb2, Rhobtb3, Rhoc, Rhod, Rhog, Rhoj, Rhoq, Rhot1, Rhot2, Rhpn2, Ribc1, Ric8a, Ric8b, Rictor, Rida, Rigi,
Riiad1, Rilp, Rilpl1, Rin1, Rin2, Ring1, Rint1, Riok1, Riok2, Riok3, Riox1, Riox2, Ripk1, Ripk2, Ripk4, Ripor1, Ripor2, Ripor3, Ripply1, Ripply3, Rita1, Rlf, Rlim, Rmc1, Rmdn1,
Rmdn3, Rmi1, Rmi2, Rmnd1, Rmnd5a, Rmnd5b, Rmp64, Rnase10, Rnase4, Rnaseh1, Rnaseh2a, Rnaseh2b, Rnaseh2c, Rnasek, Rnasel, Rnd1, Rnd2, Rnd3, Rnf10, Rnf103, Rnf11, Rnf111, Rnf113a1, Rnf114, Rnf115,
Rnf121, Rnf123, Rnf126, Rnf128, Rnf13, Rnf130, Rnf135, Rnf139, Rnf14, Rnf141, Rnf144a, Rnf144b, Rnf146, Rnf149, Rnf150, Rnf167, Rnf168, Rnf169, Rnf170, Rnf181, Rnf183, Rnf185, Rnf187, Rnf19a, Rnf19b,
Rnf2, Rnf20, Rnf207, Rnf208, Rnf214, Rnf215, Rnf216, Rnf220, Rnf222, Rnf224, Rnf24, Rnf25, Rnf26, Rnf31, Rnf34, Rnf38, Rnf39, Rnf4, Rnf40, Rnf41, Rnf43, Rnf44, Rnf5, Rnf6, Rnf7,
Rnf8, Rnft1, Rnft2, Rngtt, Rnh1, Rnls, Rnmt, Rnpc3, Rnpep, Rnpepl1, Rnps1, Ro60, Robo3, Rock1, Rock2, Rogdi, Rom1, Romo1, Ropn1l, Rora, Rorc, Rpa3, Rpain, Rpap1, Rpap2,
Rpe, Rpf1, Rpf2, Rpgr, Rpgrip1, Rpgrip1l, Rph3al, Rpia, Rpl10, Rpl10a, Rpl11, Rpl12, Rpl13, Rpl13a, Rpl14, Rpl15, Rpl17, Rpl18, Rpl18a, Rpl21, Rpl22, Rpl22l1, Rpl23, Rpl23a, Rpl24,
Rpl26, Rpl27, Rpl27a, Rpl28, Rpl29, Rpl3, Rpl30, Rpl31, Rpl32, Rpl34, Rpl35, Rpl35a, Rpl36, Rpl36a, Rpl37, Rpl37a, Rpl38, Rpl39, Rpl4, Rpl41, Rpl5, Rpl6, Rpl7, Rpl7a, Rpl7l1,
Rpl8, Rpl9, Rpl9-ps1, Rplp0, Rplp1, Rplp2, Rpn1, Rpn2, Rpp14, Rpp21, Rpp30, Rpp38, Rpp40, Rprd1a, Rprd1b, Rprm, Rps10, Rps11, Rps12, Rps13, Rps14, Rps15, Rps15a, Rps16, Rps17,
Rps18, Rps19, Rps19bp1, Rps2, Rps20, Rps21, Rps23, Rps23rg1, Rps24, Rps25, Rps26, Rps27, Rps27a, Rps27l, Rps28, Rps29, Rps3, Rps3a1, Rps4x, Rps5, Rps6, Rps6ka1, Rps6ka2, Rps6ka3, Rps6ka4,
Rps6ka5, Rps6kb1, Rps6kb2, Rps6kc1, Rps7, Rps8, Rps9, Rpsa, Rptor, Rpusd2, Rpusd3, Rpusd4, Rraga, Rragc, Rragd, Rras, Rras2, Rrbp1, Rreb1, Rrh, Rrm1, Rrm2b, Rrn3, Rrp1, Rrp12,
Rrp15, Rrp1b, Rrp36, Rrp7a, Rrp8, Rrp9, Rrs1, Rsad1, Rsad2, Rsbn1, Rsbn1l, Rsf1, Rsl1, Rsl1d1, Rsl24d1, Rsph1, Rsph10b, Rsph3a, Rsph3b, Rsph9, Rspry1, Rsrc1, Rsrc2, Rsrp1, Rsu1,
Rtca, Rtcb, Rtel1, Rtf1, Rtf2, Rtkn, Rtn3, Rtn4, Rtn4ip1, Rtn4rl1, Rtp4, Rtraf, Rttn, Rubcn, Rubcnl, Rufy1, Rufy3, Rufy4, Rundc1, Rundc3a, Rusc1, Rusc2, Rusf1, Ruvbl1, Ruvbl2,
Rwdd1, Rwdd2a, Rwdd2b, Rwdd3, Rwdd4a, Rxfp4, Rxra, Rxrb, Rxylt1, Rybp, S100a1, S100a10, S100a13, S100a14, S100a16, S100a3, S100a6, S100a8, S100pbp, S1pr2, Saa1, Saa2, Saal1, Sack1a, Sack1b,
Sack1d, Sack1h, Sacm1l, Sacs, Sae1, Safb, Safb2, Sag, Samd1, Samd10, Samd13, Samd8, Samd9l, Samhd1, Samm50, Samsn1, Samtor, Sanbr, Sap30, Sap30bp, Sap30l, Sapcd2, Sar1a, Sar1b, Saraf,
Sardh, Sarnp, Sars1, Sars2, Sart1, Sart3, Sash1, Sass6, Sat1, Satb1, Satb2, Sav1, Saxo2, Saxo6, Saysd1, Sbds, Sbf1, Sbf2, Sbk1, Sbk3, Sbno1, Sbno2, Sc5d, Scaf1, Scaf11,
Scaf8, Scai, Scamp1, Scamp3, Scamp4, Scamp5, Scap, Scarb1, Sccpdh, Scd1, Scfd1, Scfd2, Scg3, Scgb1c1, Scgb2b27, Schip1, Scin, Sclt1, Scly, Scmh1, Scml4, Scn1a, Scn2a, Scn2b, Scn5a,
Scn8a, Scnm1, Scnn1a, Scnn1g, Sco1, Sco2, Scp2, Scpep1, Scrib, Scrn3, Scyl1, Scyl2, Scyl3, Sdad1, Sdc1, Sdc4, Sdcbp2, Sdccag8, Sde2, Sdf2, Sdf2l1, Sdf4, Sdha, Sdhaf2, Sdhaf3,
Sdhaf4, Sdhb, Sdhd, Sdk1, Sdk2, Sdr16c5, Sdr39u1, Sdr42e1, Sec11a, Sec11c, Sec13, Sec14l1, Sec14l2, Sec16a, Sec16b, Sec22a, Sec22b, Sec22c, Sec23a, Sec23b, Sec23ip, Sec24a, Sec24c, Sec24d, Sec31a,
Sec61a1, Sec61a2, Sec61b, Sec61g, Sec62, Secisbp2, Secisbp2l, Sectm1a, Sectm1b, Seh1l, Sel1l, Sel1l3, Selenbp1, Selenbp2, Selenof, Selenoh, Selenoi, Selenok, Selenom, Selenoo, Selenop, Selenos, Selenot, Sell, Selp,
Sema3b, Sema3c, Sema3f, Sema4a, Sema4b, Sema4c, Sema4d, Sema4f, Sema5b, Sema6a, Sema6b, Sema6c, Sema6d, Senp1, Senp2, Senp5, Senp7, Senp8, Sephs2, Sepsecs, Septin1, Septin10, Septin11, Septin2, Septin4,
Septin7, Septin8, Septin9, Serac1, Serbp1, Serf1, Serf2, Sergef, Serhl, Serinc1, Serinc3, Serinc4, Serinc5, Serp1, Serpina1f, Serpinb11, Serpinb12, Serpinb5, Serpinb6a, Serpinb6b, Serpinb9, Serpine1, Serpinf1, Serpini1, Sertad1,
Sertad2, Sertad3, Sertad4, Sesn1, Sesn2, Sesn3, Sestd1, Set, Setbp1, Setd1a, Setd1b, Setd2, Setd3, Setd5, Setd6, Setd7, Setdb2, Setmar, Setx, Sf1, Sf3a1, Sf3a2, Sf3a3, Sf3b1, Sf3b2,
Sf3b3, Sf3b6, Sfi1, Sfmbt1, Sfpq, Sfr1, Sfswap, Sft2d1, Sft2d2, Sftpd, Sfxn2, Sfxn3, Sfxn4, Sfxn5, Sgip1, Sgk1, Sgk2, Sgms1, Sgms2, Sgo1, Sgo2, Sgpl1, Sgsm2, Sgta, Sh2b1,
Sh2b2, Sh2b3, Sh2d1a, Sh2d3c, Sh2d4a, Sh2d5, Sh2d6, Sh3bgr, Sh3bgrl, Sh3bgrl3, Sh3bp2, Sh3bp4, Sh3bp5, Sh3bp5l, Sh3d19, Sh3gl1, Sh3kbp1, Sh3pxd2b, Sh3rf1, Sh3rf2, Sh3rf3, Sh3yl1, Shank2, Sharpin, Shb,
Shc1, Shc4, Shcbp1, Shf, Shisa5, Shisa7, Shisa8, Shkbp1, Shld1, Shld2, Shoc2, Shpk, Shprh, Shq1, Shroom1, Shroom2, Shroom3, Shroom4, Siae, Sidt1, Sidt2, Sigirr, Siglec15, Sigmar1, Sik2,
Sik3, Sike1, Sil1, Simc1, Sin3a, Sinhcaf, Sipa1l3, Sir2l1, Siral2, Sirpa, Sirt1, Sirt2, Sirt3, Sirt4, Sirt6, Sirt7, Siva1, Six1, Six4, Six5, Ska2, Ska3, Skap2, Ski, Skic2,
Skic3, Skic8, Skida1, Skil, Skint2, Skint3, Skint8, Skp1, Skp2, Slain1, Slain2, Slamf1, Slamf8, Slamf9, Slbp, Slc10a3, Slc10a6, Slc10a7, Slc11a2, Slc12a2, Slc12a4, Slc12a6, Slc12a7, Slc12a9, Slc13a1,
Slc13a2, Slc15a4, Slc15a5, Slc16a11, Slc16a13, Slc16a14, Slc16a2, Slc16a4, Slc16a5, Slc16a6, Slc16a7, Slc17a9, Slc18b1, Slc19a2, Slc1a2, Slc1a3, Slc1a4, Slc1a5, Slc1a6, Slc20a1, Slc22a1, Slc22a15, Slc22a17, Slc22a23, Slc22a4,
Slc22a5, Slc23a2, Slc23a4, Slc24a2, Slc24a3, Slc25a1, Slc25a10, Slc25a11, Slc25a12, Slc25a13, Slc25a14, Slc25a15, Slc25a16, Slc25a18, Slc25a19, Slc25a20, Slc25a23, Slc25a25, Slc25a27, Slc25a28, Slc25a29, Slc25a3, Slc25a30, Slc25a32, Slc25a34,
Slc25a35, Slc25a36, Slc25a38, Slc25a39, Slc25a4, Slc25a40, Slc25a44, Slc25a45, Slc25a46, Slc25a48, Slc25a51, Slc25a54, Slc26a11, Slc26a2, Slc26a6, Slc26a7, Slc26a9, Slc27a1, Slc27a2, Slc27a3, Slc29a1, Slc29a2, Slc29a3, Slc2a1, Slc2a10,
Slc2a12, Slc2a3, Slc2a4, Slc2a9, Slc30a2, Slc30a3, Slc30a4, Slc30a5, Slc30a6, Slc30a7, Slc30a9, Slc31a1, Slc31a2, Slc33a1, Slc33a2, Slc34a2, Slc35a1, Slc35a2, Slc35a3, Slc35a4, Slc35a5, Slc35b1, Slc35b2, Slc35b3, Slc35b4,
Slc35c1, Slc35d1, Slc35d2, Slc35e1, Slc35e2, Slc35e3, Slc35e4, Slc35f2, Slc35f5, Slc35h1, Slc36a1, Slc37a1, Slc37a3, Slc38a10, Slc38a12, Slc38a3, Slc38a6, Slc38a7, Slc38a9, Slc39a1, Slc39a10, Slc39a11, Slc39a13, Slc39a14, Slc39a2,
Slc39a3, Slc39a4, Slc39a6, Slc39a7, Slc39a8, Slc39a9, Slc3a2, Slc40a1, Slc41a1, Slc41a2, Slc41a3, Slc43a1, Slc43a2, Slc44a1, Slc44a2, Slc44a3, Slc44a4, Slc45a3, Slc45a4, Slc46a1, Slc48a1, Slc49a3, Slc49a4, Slc4a1, Slc4a10,
Slc4a1ap, Slc4a2, Slc4a8, Slc50a1, Slc52a2, Slc52a3, Slc5a1, Slc5a12, Slc5a3, Slc5a6, Slc5a9, Slc60a1, Slc60a2a, Slc60a2b, Slc61a1, Slc66a2, Slc67a1, Slc67a2, Slc68a1, Slc68a2, Slc6a14, Slc6a15, Slc6a19, Slc6a21, Slc6a6,
Slc71a2, Slc72a1, Slc75a1, Slc7a10, Slc7a11, Slc7a15, Slc7a2, Slc7a4, Slc7a5, Slc7a6os, Slc7a7, Slc7a8, Slc8b1, Slc9a1, Slc9a2, Slc9a4, Slc9a5, Slc9a8, Slc9a9, Slc9b1, Slc9d1, Slco1a5, Slco1a7, Slco2a1, Slco2b1,
Slco4a1, Slco4c1, Slf1, Slfn2, Slfn3, Slfn4, Slfn5, Slfn8, Slfn9, Slirp, Slit1, Slk, Slmap, Slpi, Sltm, Slu7, Slx1b, Slx4, Slx4ip, Slx9, Smad1, Smad2, Smad3, Smad4, Smad5,
Smad6, Smad7, Smagp, Smap1, Smap2, Smarca4, Smarca5, Smarcad1, Smarcal1, Smarcb1, Smarcc2, Smarcd1, Smarcd2, Smarcd3, Smarce1, Smc1a, Smc2, Smc3, Smc4, Smc5, Smc6, Smchd1, Smcr8, Smdt1, Smg1,
Smg5, Smg6, Smg7, Smg8, Smg9, Smim10l1, Smim11, Smim12, Smim13, Smim14, Smim15, Smim19, Smim22, Smim26, Smim29, Smim30, Smim33, Smim5, Smim7, Smim8, Smn1, Smndc1, Smo, Smox, Smpd1,
Smpd2, Smpd3, Smpd4, Smpd5, Smpdl3a, Smpdl3b, Smtn, Smu1, Smurf1, Smurf2, Smyd3, Smyd4, Smyd5, Snai2, Snai3, Snap23, Snap29, Snap47, Snapc1, Snapc2, Snapc3, Snapc4, Snapc5, Snapin, Sncaip,
Snd1, Sned1, Snf8, Snhg16, Snip1, Snn, Snrnp200, Snrnp25, Snrnp27, Snrnp35, Snrnp40, Snrnp48, Snrnp70, Snrpa, Snrpa1, Snrpb, Snrpb2, Snrpc, Snrpd1, Snrpd2, Snrpd3, Snrpe, Snrpg, Sntb1, Sntb2,
Sntg2, Snu13, Snupn, Snw1, Snx1, Snx10, Snx11, Snx12, Snx13, Snx14, Snx15, Snx16, Snx17, Snx18, Snx19, Snx2, Snx21, Snx27, Snx29, Snx3, Snx30, Snx4, Snx5, Snx7, Snx9,
Soat1, Soat2, Socs1, Socs2, Socs3, Socs4, Socs5, Socs6, Sod1, Sod2, Son, Sorbs2, Sort1, Sos1, Sowahc, Sox10, Sox13, Sox17, Sox21, Sox4, Sox5, Sox6, Sox7, Sox9, Sp1,
Sp100, Sp110, Sp140, Sp2, Sp3, Sp4, Spa17, Spaar, Spaca6, Spaca7b, Spag17, Spag7, Spag9, Spart, Spast, Spata1, Spata13, Spata17, Spata2, Spata20, Spata24, Spata3, Spata31d1e, Spata31e2, Spata6,
Spata6l, Spats2, Spc24, Spc25, Spcs2, Spcs3, Spdef, Spdl1, Spdye4b, Specc1, Specc1l, Speer4e2, Spef1l, Spef2, Spg11, Spg21, Spg7, Sphk1, Sphk2, Spice1, Spidr, Spin2c, Spin4, Spink10, Spink4,
Spink5, Spint1, Spint2, Spmip7, Spns1, Spns2, Spo11, Spop, Spopl, Spout1, Spp1, Sppl2a, Sppl2b, Sppl3, Spr, Spred1, Spred2, Spred3, Spring1, Sprtn, Spry1, Spry2, Spry4, Spryd3, Spryd4,
Spsb1, Spsb3, Spsb4, Sptan1, Sptb, Sptbn1, Sptbn4, Sptlc1, Sptlc2, Spty2d1, Sqle, Sqor, Sqstm1, Sra1, Srbd1, Src, Srcap, Srd5a1, Srd5a3, Srebf1, Srebf2, Srek1ip1, Srf, Srfbp1, Srgap2,
Srgap3, Sri, Srl, Srm, Srp14, Srp19, Srp68, Srp72, Srp9, Srpk1, Srpk2, Srpra, Srr, Srrm1, Srrm2, Srrm3, Srrt, Srsf1, Srsf10, Srsf11, Srsf2, Srsf4, Srsf5, Srsf6, Srsf7,
Srsf9, Srxn1, Ss18, Ss18l1, Ssb, Ssbp1, Ssbp2, Ssbp3, Ssc4d, Ssh1, Ssh3, Ssmem1, Sspn, Ssr2, Ssr3, Ssr4, Ssrp1, Ssu2, Ssu72, St13, St14, St3gal1, St3gal2, St3gal3, St3gal4,
St3gal6, St6gal1, St6galnac2, St6galnac3, St6galnac6, St7, St7l, St8sia2, St8sia4, Stac3, Stag1, Stag2, Stam, Stam2, Stambp, Stambpl1, Stap2, Stard3, Stard4, Stard5, Stard6, Stard7, Stard9, Stat3, Stat5a,
Stat5b, Stat6, Stau1, Stc1, Stc2, Steap1, Steap2, Steap3, Steap4, Stfa1, Stfa3, Stil, Stim1, Stimate, Sting1, Stip1, Stk11, Stk11ip, Stk16, Stk17b, Stk24, Stk31, Stk32c, Stk35, Stk36,
Stk38, Stk38l, Stk39, Stk4, Stk40, Stkld1, Stmn1, Stn1, Stom, Stoml1, Stoml2, Ston1, Ston2, Stox2, Stpg1, Stpg2, Stpg3, Stra6, Stra6l, Strada, Strbp, Strip1, Strn3, Stt3a, Stt3b,
Stub1, Stx11, Stx12, Stx16, Stx17, Stx18, Stx19, Stx1a, Stx3, Stx4a, Stx5a, Stx6, Stx7, Stx8, Stxbp1, Stxbp2, Stxbp3, Stxbp4, Stxbp5, Stxbp6, Styk1, Styx, Styxl1, Sub1, Sucla2,
Suclg1, Suco, Suds3, Sufu, Sugct, Sugp1, Sugp2, Sugt1, Sulf1, Sult1a1, Sult1b1, Sult1d1, Sumf1, Sumo1, Sumo2, Sumo3, Sun1, Suox, Supt16, Supt20, Supt3, Supt4a, Supt5, Supt6, Supt7l,
Supv3l1, Surf1, Surf2, Surf4, Surf6, Susd1, Susd3, Susd4, Suz12, Sval2, Svil, Svip, Swap70, Swsap1, Swt1, Sybu, Syde1, Syde2, Syf2, Syk, Sympk, Syn3, Syncrip, Syne2, Syne3,
Syne4, Syngr1, Syngr2, Syngr4, Synj1, Synj2bp, Synm, Synpo, Synpo2l, Synrg, Sypl1, Sypl2, Sys1, Syt12, Syt17, Syt3, Syt7, Syt8, Syt9, Sytl1, Sytl3, Sytl4, Syvn1, Szrd1, Szt2,
Tab1, Tab2, Tab3, Tac4, Tacc1, Tacc2, Tacc3, Taco1, Tacr3, Tada1, Tada2a, Tada2b, Tada3, Taf10, Taf11, Taf12, Taf13, Taf15, Taf1a, Taf1b, Taf1c, Taf1d, Taf3, Taf4, Taf4b,
Taf5, Taf5l, Taf6, Taf6l, Taf7, Taf7l, Taf8, Taf9, Tafa3, Tagap, Tagln, Tagln2, Tal1, Taldo1, Tamalin, Tamm41, Tanc1, Tanc2, Tango2, Tango6, Tank, Taok1, Taok2, Taok3, Tap1,
Tap2, Tapbp, Tapbpl, Tapt1, Tarbp1, Tarbp2, Tardbp, Tars1, Tars2, Tars3, Tas1r1, Tasor2, Tasp1, Tatdn1, Tatdn2, Tatdn3, Tax1bp1, Taz, Tbc1d1, Tbc1d10a, Tbc1d10b, Tbc1d10c, Tbc1d13, Tbc1d14, Tbc1d15,
Tbc1d16, Tbc1d17, Tbc1d19, Tbc1d2, Tbc1d20, Tbc1d22a, Tbc1d22b, Tbc1d23, Tbc1d25, Tbc1d2b, Tbc1d31, Tbc1d32, Tbc1d4, Tbc1d5, Tbc1d7, Tbc1d8, Tbc1d8b, Tbc1d9, Tbc1d9b, Tbca, Tbccd1, Tbcd, Tbce, Tbcel, Tbck,
Tbk1, Tbkbp1, Tbl1xr1, Tbl2, Tbl3, Tbp, Tbpl1, Tbr1, Tbrg1, Tbrg4, Tbx10, Tbx15, Tbx18, Tbx19, Tbx3, Tbxas1, Tc2n, Tcaf1, Tcaf2, Tcaim, Tcam1, Tcea1, Tceanc2, Tcerg1, Tcf12,
Tcf15, Tcf19, Tcf24, Tcf25, Tcf3, Tcf4, Tcf7l2, Tchp, Tcim, Tcirg1, Tcn2, Tcof1, Tcp1, Tcta, Tcte2, Tctn1, Tctn3, Tdg, Tdp1, Tdp2, Tdrd1, Tdrd3, Tdrd5, Tdrd7, Tead2,
Tead3, Tec, Tecpr1, Tecpr2, Tecr, Tedc1, Tedc2, Teddm2, Tef, Tefm, Telo2, Ten1, Tenm4, Tent2, Tent4a, Tent4b, Tent5b, Tent5d, Tep1, Tepsin, Terf1, Terf2, Terf2ip, Tert, Tesk1,
Tesk2, Tesmin, Tet1, Tet2, Tet3, Tex10, Tex14, Tex2, Tex22, Tex261, Tex30, Tex9, Tfam, Tfap2c, Tfap4, Tfb1m, Tfb2m, Tfcp2, Tfcp2l1, Tfdp2, Tfe3, Tfeb, Tfg, Tfip11, Tfpi,
Tfpt, Tfrc, Tgds, Tgfb2, Tgfbr1, Tgfbr2, Tgfbr3, Tgfbrap1, Tgif1, Tgif2, Tgm1, Tgm2, Tgm5, Tgoln1, Tgs1, Tgtp1, Tgtp2, Tha1, Thada, Thap1, Thap11, Thap12, Thap2, Thap4, Thap7,
Thbd, Thbs1, Thbs3, Thbs4, Them4, Them6, Themis3, Thg1l, Thnsl1, Thoc1, Thoc2, Thoc3, Thoc6, Thop1, Thrap3, Thsd7a, Thtpa, Thumpd1, Thumpd3, Thyn1, Tia1, Tial1, Tiam1, Ticam1, Ticam2,
Ticrr, Tigd2, Tigd3, Tigd5, Timcc, Timd2, Timeless, Timm10, Timm10b, Timm17a, Timm21, Timm22, Timm23, Timm29, Timm44, Timm50, Timm8b, Timm9, Timmdc1, Timp2, Timp3, Tinag, Tinagl1, Tinf2, Tiparp,
Tipin, Tiprl, Tirap, Tjap1, Tjp1, Tjp2, Tk1, Tk2, Tkt, Tlcd1, Tlcd2, Tlcd3a, Tlcd4, Tlcd5, Tle1, Tle3, Tle4, Tle6, Tlk1, Tlk2, Tln1, Tlnrd1, Tlr1, Tlr12, Tlr2,
Tlr3, Tlr4, Tlr5, Tlx3, Tm2d1, Tm2d2, Tm2d3, Tm4sf1, Tm7sf2, Tm9sf1, Tm9sf2, Tm9sf4, Tma16, Tma7, Tmbim1, Tmbim4, Tmbim6, Tmc4, Tmc5, Tmc6, Tmc8, Tmcc1, Tmcc2, Tmcc3, Tmco1,
Tmco4, Tmco6, Tmed1, Tmed10, Tmed2, Tmed3, Tmed4, Tmed5, Tmed7, Tmem101, Tmem102, Tmem106a, Tmem106b, Tmem106c, Tmem107, Tmem108, Tmem109, Tmem11, Tmem115, Tmem116, Tmem120a, Tmem123, Tmem125, Tmem126a, Tmem126b,
Tmem127, Tmem128, Tmem129, Tmem131, Tmem131l, Tmem132a, Tmem135, Tmem138, Tmem139, Tmem140, Tmem143, Tmem144, Tmem147, Tmem14a, Tmem14c, Tmem150a, Tmem154, Tmem156, Tmem160, Tmem161a, Tmem161b, Tmem163, Tmem164, Tmem165, Tmem167,
Tmem167b, Tmem168, Tmem169, Tmem170, Tmem170b, Tmem175, Tmem176a, Tmem176b, Tmem177, Tmem179b, Tmem18, Tmem183a, Tmem184a, Tmem184b, Tmem184c, Tmem186, Tmem19, Tmem191, Tmem198, Tmem201, Tmem203, Tmem204, Tmem205, Tmem208, Tmem209,
Tmem210, Tmem216, Tmem218, Tmem219, Tmem220, Tmem222, Tmem223, Tmem229a, Tmem229b, Tmem230, Tmem232, Tmem234, Tmem238l, Tmem240, Tmem242, Tmem243, Tmem248, Tmem25, Tmem252, Tmem258, Tmem259, Tmem260, Tmem265, Tmem266, Tmem267,
Tmem268, Tmem270, Tmem33, Tmem35b, Tmem37, Tmem38a, Tmem39a, Tmem40, Tmem41b, Tmem42, Tmem43, Tmem50a, Tmem50b, Tmem51, Tmem54, Tmem59, Tmem60, Tmem63a, Tmem65, Tmem67, Tmem68, Tmem69, Tmem71, Tmem79, Tmem80,
Tmem82, Tmem87a, Tmem87b, Tmem89, Tmem8b, Tmem9, Tmem94, Tmem97, Tmem98, Tmem9b, Tmf1, Tmie, Tmigd3, Tmod2, Tmod3, Tmod4, Tmpo, Tmprss11a, Tmprss11g, Tmprss2, Tmprss4, Tmsb10, Tmt1a, Tmtc1, Tmtc2,
Tmtc3, Tmtc4, Tmub1, Tmub2, Tmx1, Tmx2, Tmx3, Tmx4, Tnc, Tnf, Tnfaip1, Tnfaip2, Tnfaip3, Tnfaip6, Tnfaip8, Tnfaip8l1, Tnfaip8l3, Tnfrsf11a, Tnfrsf11b, Tnfrsf12a, Tnfrsf13b, Tnfrsf18, Tnfrsf19, Tnfrsf1a, Tnfrsf21,
Tnfrsf25, Tnfrsf9, Tnfsf10, Tnfsf12, Tnfsf13, Tnfsf18, Tnfsf8, Tnfsf9, Tnfsfm13, Tnik, Tnip1, Tnip2, Tnip3, Tnk1, Tnk2, Tnks, Tnks2, Tnnc1, Tnnt1, Tnpo1, Tnpo2, Tnpo3, Tnrc18, Tnrc6b, Tnrc6c,
Tns1, Tns2, Tns3, Tns4, Tnxb, Tob1, Tob2, Toe1, Togaram1, Togaram2, Tollip, Tom1, Tom1l1, Tom1l2, Tomm20, Tomm22, Tomm34, Tomm40, Tomm40l, Tomm5, Tomm6, Tomm7, Tomt, Top1, Top1mt,
Top2a, Top2b, Top3a, Top3b, Top6bl, Topbp1, Topors, Toporsl, Tor1a, Tor1aip1, Tor1aip2, Tor1b, Tor2a, Tor3a, Tor4a, Tox4, Tpbg, Tpcn1, Tpcn2, Tpd52, Tpd52l1, Tpd52l2, Tpgs1, Tpgs2, Tph2,
Tpi1, Tpk1, Tpm1, Tpm2, Tpm3, Tpmt, Tpp1, Tpp2, Tpr, Tpra1, Tprg1l, Tprkb, Tprn, Tpst2, Tpt1, Tra2a, Tra2b, Trabd, Trabd2b, Tradd, Traf1, Traf2, Traf3, Traf3ip2, Traf3ip3,
Traf5, Traf6, Traf7, Trafd1, Traip, Traj29, Traj3, Trak1, Trak2, Tram1, Tram2, Trap1, Trappc10, Trappc11, Trappc12, Trappc13, Trappc14, Trappc2b, Trappc2l, Trappc3, Trappc3l, Trappc4, Trappc6a, Trappc8, Trappc9,
Trav2, Trav7-1, Trdmt1, Trdv4, Trex1, Trf, Triap1, Trib1, Trib3, Trim10, Trim11, Trim12c, Trim14, Trim15, Trim16, Trim17, Trim2, Trim21, Trim23, Trim24, Trim25, Trim26, Trim27, Trim28, Trim3,
Trim30a, Trim30b, Trim30d, Trim32, Trim34a, Trim35, Trim36, Trim37, Trim39, Trim41, Trim44, Trim45, Trim46, Trim47, Trim55, Trim56, Trim59, Trim6, Trim62, Trim63, Trim65, Trim67, Trim68, Trim69, Trim7,
Trim72, Trim9, Trio, Triobp, Trip10, Trip11, Trip12, Trip13, Trip4, Triqk, Trir, Trit1, Trmo, Trmt1, Trmt10a, Trmt10b, Trmt10c, Trmt11, Trmt112, Trmt13, Trmt1l, Trmt2a, Trmt2b, Trmt44, Trmt5,
Trmt6, Trmt61a, Trmt9b, Trmu, Trnau1ap, Trnp1, Trnt1, Troap, Trp53, Trp53bp1, Trp53bp2, Trp53i11, Trp53i13, Trp53inp1, Trp53inp2, Trp53rka, Trp53rkb, Trpc4ap, Trpm4, Trpm5, Trpm7, Trpm8, Trps1, Trpt1, Trpv2,
Trpv3, Trrap, Trub1, Trub2, Tsacc, Tsc1, Tsc2, Tsc22d1, Tsc22d2, Tsc22d3, Tsc22d4, Tsen15, Tsen2, Tsen34, Tsen54, Tsfm, Tsg101, Tsga10, Tsga13, Tshr, Tshz1, Tshz2, Tsku, Tsn, Tsnax,
Tsnaxip1, Tspan1, Tspan12, Tspan13, Tspan15, Tspan17, Tspan18, Tspan31, Tspan33, Tspan4, Tspan7, Tspan8, Tspear, Tspo, Tspo2, Tspyl1, Tspyl4, Tsr1, Tsr3, Tssc4, Tssk6, Tst, Tstd1, Tstd2, Tstd3,
Ttbk2, Ttc1, Ttc13, Ttc14, Ttc16, Ttc17, Ttc19, Ttc21a, Ttc21b, Ttc22, Ttc23, Ttc24, Ttc27, Ttc28, Ttc3, Ttc32, Ttc33, Ttc38, Ttc39a, Ttc39b, Ttc39d, Ttc4, Ttc41, Ttc5, Ttc7,
Ttc8, Ttc9c, Ttf1, Ttf2, Tti1, Tti2, Ttk, Ttl, Ttll1, Ttll10, Ttll11, Ttll12, Ttll4, Ttll5, Ttll9, Ttn, Ttpa, Ttpal, Ttyh1, Tuba1a, Tuba1b, Tuba1c, Tuba4a, Tuba8, Tubb4b,
Tubb5, Tubd1, Tube1, Tubg1, Tubgcp2, Tubgcp3, Tubgcp4, Tubgcp5, Tubgcp6, Tufm, Tuft1, Tulp1, Tulp4, Tusc1, Tusc2, Tusc3, Tut1, Tut7, Tvp23b, Twf1, Twf2, Twnk, Twsg1, Txlna, Txlng,
Txn1, Txn2, Txndc11, Txndc12, Txndc15, Txndc16, Txndc17, Txndc5, Txndc9, Txnip, Txnl1, Txnl4a, Txnl4b, Txnrd1, Txnrd3, Tyms, Tyro3, Tysnd1, Tyw1, Tyw2, Tyw3, Tyw5, Tzmp1, U2af1, U2af1l4,
U2af2, U2surp, Uaca, Uap1, Uap1l1, Uba1, Uba2, Uba5, Uba52, Uba6, Uba7, Ubac1, Ubac2, Ubald1, Ubald2, Ubap1, Ubap2l, Ubash3b, Ubb, Ubc, Ubd, Ube2b, Ube2c, Ube2d1, Ube2d2a,
Ube2d3, Ube2dnl2, Ube2e1, Ube2e2, Ube2e3, Ube2f, Ube2g1, Ube2g2, Ube2h, Ube2i, Ube2j2, Ube2l3, Ube2l6, Ube2m, Ube2n, Ube2o, Ube2q1, Ube2r2, Ube2s, Ube2t, Ube2v1, Ube2z, Ube3a, Ube3b, Ube3c,
Ube4a, Ubfd1, Ubiad1, Ubl3, Ubl4a, Ubl5, Ubl7, Ublcp1, Ubn1, Ubn2, Ubox5, Ubp1, Ubqln1, Ubqln2, Ubqln4, Ubr1, Ubr2, Ubr4, Ubr5, Ubr7, Ubtd1, Ubxn1, Ubxn10, Ubxn11, Ubxn2b,
Ubxn4, Ubxn6, Ubxn7, Ubxn8, Uchl1, Uchl3, Uchl5, Uck1, Uck2, Uckl1, Ucp2, Ucp3, Uevld, Ufc1, Ufd1, Ufl1, Ufm1, Ufsp1, Ufsp2, Ugcg, Ugdh, Uggt1, Uggt2, Ugp2, Ugt1a1,
Ugt1a6a, Ugt1a8, Ugt2b35, Ugt3a1, Uhrf2, Uimc1, Ulbp1, Ulk1, Ulk2, Ulk3, Ulk4, Umad1, Umps, Unc119, Unc119b, Unc13b, Unc13d, Unc45a, Unc50, Unc5cl, Unc80, Unc93b1, Uncx, Ung, Unk,
Unkl, Upb1, Upf1, Upf2, Upf3a, Upk2, Upp1, Upp2, Uprt, Uqcc1, Uqcc2, Uqcc3, Uqcc4, Uqcc6, Uqcr10, Uqcr11, Uqcrb, Uqcrc1, Uqcrc2, Uqcrh, Uqcrq, Urah, Urb1, Urb2, Uri1,
Urm1, Urod, Uros, Usb1, Use1, Usf1, Usf2, Usf3, Ushbp1, Uso1, Usp1, Usp10, Usp12, Usp14, Usp15, Usp16, Usp18, Usp19, Usp2, Usp20, Usp22, Usp24, Usp25, Usp27x, Usp28,
Usp3, Usp30, Usp31, Usp32, Usp33, Usp34, Usp36, Usp37, Usp38, Usp39, Usp4, Usp42, Usp43, Usp45, Usp46, Usp48, Usp49, Usp5, Usp53, Usp54, Usp6nl, Usp8, Usp9x, Uspl1, Utp11,
Utp14a, Utp14b, Utp15, Utp18, Utp20, Utp23, Utp25, Utp3, Utp4, Utp6, Uvrag, Uvssa, Uxs1, Uxt, Vac14, Vamp1, Vamp2, Vamp3, Vamp4, Vamp5, Vamp8, Vangl2, Vapa, Vars1, Vars2,
Vash2, Vasp, Vav2, Vav3, Vax1, Vcam1, Vcan, Vcf1, Vcf2, Vcl, Vcp, Vcpip1, Vcpkmt, Vdac1, Vdac2, Vdac3, Vdr, Vegfa, Vegfb, Vezt, Vgf, Vgll4, Vhl, Vill, Vipas39,
Virma, Vkorc1, Vkorc1l1, Vldlr, Vma12, Vma21, Vma22, Vmac, Vmn1r236, Vmn1r4, Vmn1r88, Vmn2r11, Vmn2r8, Vmp1, Vnn1, Vnn3, Vopp1, Vpreb1a, Vps11, Vps13a, Vps13b, Vps13d, Vps16, Vps25, Vps26a,
Vps26b, Vps26c, Vps28, Vps29, Vps33a, Vps33b, Vps35l, Vps37a, Vps37d, Vps39, Vps41, Vps45, Vps4a, Vps4b, Vps50, Vps51, Vps52, Vps53, Vps72, Vps9d1, Vrk1, Vrk2, Vrk3, Vrtn, Vsig10,
Vsig10l, Vsig8, Vsir, Vstm5, Vta1, Vti1a, Vti1b, Vwa1, Vwa2, Vwa3b, Vwa5a, Vwa5b1, Vwa8, Vwf, Vxn, Wac, Wap, Wapl, Wars1, Wars2, Wasf1, Wasf2, Wasf3, Washc1, Washc2,
Washc3, Washc4, Washc5, Wasl, Wbp1, Wbp11, Wbp1l, Wbp2, Wbp4, Wdcp, Wdfy1, Wdfy2, Wdfy3, Wdhd1, Wdpcp, Wdr1, Wdr11, Wdr12, Wdr13, Wdr18, Wdr19, Wdr24, Wdr25, Wdr3, Wdr31,
Wdr36, Wdr37, Wdr38, Wdr4, Wdr41, Wdr43, Wdr45, Wdr45b, Wdr46, Wdr47, Wdr48, Wdr5, Wdr53, Wdr55, Wdr59, Wdr5b, Wdr62, Wdr7, Wdr70, Wdr73, Wdr74, Wdr75, Wdr76, Wdr77, Wdr81,
Wdr82, Wdr83, Wdr83os, Wdr89, Wdr90, Wdr93, Wdsub1, Wdtc1, Wfdc10, Wfdc15a, Wfdc17, Wfdc18, Wfdc2, Wfdc3, Wfdc5, Wfs1, Whamm, Whr1, Whrn, Wif1, Wipf1, Wipf2, Wipf3, Wipi1, Wipi2,
Wiz, Wls, Wnk1, Wnk2, Wnt1, Wnt5a, Wnt5b, Wnt9b, Wrap53, Wrap73, Wrnip1, Wsb1, Wsb2, Wtap, Wtip, Wwc1, Wwc2, Wwox, Wwp1, Wwp2, Wwtr1, Xab2, Xaf1, Xdh, Xiap,
Xirp1, Xk, Xkr4, Xkr8, Xndc1, Xntrpc, Xpa, Xpc, Xpnpep1, Xpnpep3, Xpo1, Xpo4, Xpo5, Xpo6, Xpo7, Xpr1, Xrcc1, Xrcc2, Xrcc3, Xrcc4, Xrcc5, Xrcc6, Xrn1, Xrn2, Xrra1,
Xtbd1, Xxylt1, Xylt1, Yae1d1, Yaf2, Yap1, Yars1, Yars2, Ybx1, Yeats4, Yes1, Yif1a, Yif1b, Yipf1, Yipf2, Yipf3, Yipf6, Yipf7, Yjefn3, Yju2, Yju2b, Ykt6, Ylpm1, Yme1l1, Ypel2,
Ypel3, Ypel5, Yrdc, Ythdc1, Ythdf1, Ythdf2, Ythdf3, Ywhab, Ywhae, Ywhag, Ywhah, Ywhaq, Ywhaz, Yy1, Yy2, Zbed3, Zbed6, Zbp1, Zbtb10, Zbtb11, Zbtb12, Zbtb14, Zbtb17, Zbtb18, Zbtb2,
Zbtb20, Zbtb21, Zbtb22, Zbtb24, Zbtb26, Zbtb3, Zbtb33, Zbtb34, Zbtb35, Zbtb37, Zbtb38, Zbtb39, Zbtb40, Zbtb41, Zbtb42, Zbtb43, Zbtb44, Zbtb45, Zbtb48, Zbtb49, Zbtb5, Zbtb6, Zbtb7a, Zbtb7b, Zbtb8os,
Zbtb9, Zc2hc1a, Zc3h10, Zc3h11a, Zc3h12a, Zc3h12c, Zc3h12d, Zc3h13, Zc3h14, Zc3h15, Zc3h18, Zc3h3, Zc3h4, Zc3h6, Zc3h7a, Zc3hav1, Zc3hc1, Zcchc17, Zcchc2, Zcchc4, Zcchc7, Zcchc8, Zcchc9, Zcrb1, Zcwpw1,
Zdhhc12, Zdhhc13, Zdhhc14, Zdhhc16, Zdhhc17, Zdhhc18, Zdhhc20, Zdhhc21, Zdhhc24, Zdhhc4, Zdhhc5, Zdhhc6, Zdhhc7, Zdhhc8, Zeb1, Zeb2, Zer1, Zfand1, Zfand2a, Zfand2b, Zfand3, Zfand4, Zfand5, Zfand6, Zfas1,
Zfat, Zfc3h1, Zfp1, Zfp1006, Zfp1007, Zfp1008, Zfp101, Zfp106, Zfp108, Zfp11, Zfp110, Zfp111, Zfp112, Zfp113, Zfp119a, Zfp119b, Zfp12, Zfp120, Zfp128, Zfp13, Zfp141, Zfp142, Zfp143, Zfp146, Zfp148,
Zfp157, Zfp160, Zfp169, Zfp180, Zfp182, Zfp184, Zfp189, Zfp207, Zfp212, Zfp213, Zfp217, Zfp219, Zfp229, Zfp235, Zfp236, Zfp239, Zfp24, Zfp251, Zfp26, Zfp260, Zfp263, Zfp266, Zfp267, Zfp27, Zfp273,
Zfp275, Zfp28, Zfp280c, Zfp280d, Zfp281, Zfp282, Zfp292, Zfp3, Zfp316, Zfp318, Zfp319, Zfp322a, Zfp324, Zfp326, Zfp329, Zfp334, Zfp335, Zfp341, Zfp346, Zfp35, Zfp354a, Zfp36, Zfp362, Zfp366, Zfp367,
Zfp369, Zfp36l1, Zfp36l2, Zfp37, Zfp383, Zfp384, Zfp386, Zfp39, Zfp395, Zfp398, Zfp40, Zfp407, Zfp408, Zfp41, Zfp414, Zfp418, Zfp422, Zfp426, Zfp428, Zfp429, Zfp442, Zfp444, Zfp446, Zfp451, Zfp455,
Zfp456, Zfp457, Zfp458, Zfp459, Zfp46, Zfp467, Zfp472, Zfp473, Zfp493, Zfp51, Zfp511, Zfp512, Zfp512b, Zfp513, Zfp518a, Zfp523, Zfp524, Zfp526, Zfp532, Zfp54, Zfp551, Zfp553, Zfp558, Zfp560, Zfp563,
Zfp566, Zfp57, Zfp574, Zfp575, Zfp58, Zfp580, Zfp583, Zfp592, Zfp593, Zfp595, Zfp597, Zfp598, Zfp60, Zfp605, Zfp606, Zfp607b, Zfp608, Zfp609, Zfp61, Zfp617, Zfp619, Zfp62, Zfp622, Zfp623, Zfp628,
Zfp629, Zfp638, Zfp639, Zfp64, Zfp644, Zfp646, Zfp65, Zfp652, Zfp655, Zfp658, Zfp661, Zfp663, Zfp664, Zfp667, Zfp668, Zfp672, Zfp677, Zfp68, Zfp687, Zfp688, Zfp689, Zfp69, Zfp692, Zfp696, Zfp697,
Zfp7, Zfp703, Zfp704, Zfp706, Zfp707, Zfp708, Zfp709, Zfp710, Zfp712, Zfp715, Zfp719, Zfp729a, Zfp729b, Zfp738, Zfp74, Zfp740, Zfp747, Zfp747l1, Zfp748, Zfp750, Zfp759, Zfp760, Zfp763, Zfp764, Zfp764l1,
Zfp768, Zfp770, Zfp771, Zfp773, Zfp777, Zfp784, Zfp786, Zfp787, Zfp788, Zfp790, Zfp791, Zfp799, Zfp800, Zfp809, Zfp81, Zfp810, Zfp82, Zfp821, Zfp825, Zfp827, Zfp830, Zfp839, Zfp84, Zfp846, Zfp85,
Zfp850, Zfp865, Zfp866, Zfp867, Zfp868, Zfp87, Zfp871, Zfp874a, Zfp874b, Zfp879, Zfp882, Zfp9, Zfp90, Zfp91, Zfp93, Zfp932, Zfp933, Zfp935, Zfp937, Zfp94, Zfp942, Zfp945, Zfp946, Zfp947, Zfp948,
Zfp949, Zfp950, Zfp952, Zfp953, Zfp954, Zfp956, Zfp958, Zfp959, Zfp960, Zfp961, Zfp963, Zfp975, Zfp984, Zfp988, Zfp994, Zfp995, Zfpl1, Zfpm1, Zfr, Zfyve1, Zfyve16, Zfyve19, Zfyve21, Zfyve26, Zfyve28,
Zfyve9, Zgrf1, Zhx1, Zhx2, Zhx3, Zkscan1, Zkscan14, Zkscan17, Zkscan3, Zkscan4, Zkscan5, Zkscan6, Zkscan7, Zkscan8, Zmat1, Zmat2, Zmat3, Zmat4, Zmat5, Zmiz1, Zmiz2, Zmpste24, Zmym1, Zmym2, Zmym6,
Zmynd10, Zmynd11, Zmynd12, Zmynd15, Zmynd19, Zmynd8, Znfx1, Zng1, Znhit1, Znhit2, Znhit3, Znhit6, Znrd2, Znrf1, Znrf2, Znrf3, Zpbp2, Zpld1, Zpld2, Zpr1, Zranb2, Zranb3, Zrsr2, Zscan10, Zscan12,
Zscan2, Zscan20, Zscan21, Zscan22, Zscan25, Zscan26, Zscan29, Zswim1, Zswim3, Zswim4, Zswim6, Zswim7, Zswim8, Zswim9, Zup1, Zw10, Zwilch, Zxdc, Zyx, Zzef1, Zzz3
